nephrocyte diaphragm assembly
Drosophila melanogaster, Gene Ontology annotations

The aggregation, arrangement and bonding together of a set of components to form a nephrocyte diaphragm, a specialized cell-cell junction found between nephrocytes of the insect kidney.

Identifier: GO:0036059
Parent terms: is a adherens junction assembly; is a filtration diaphragm assembly
Aspect: biological process
Evidence codes: IGI genetic interaction; IMP mutant phenotype; TAS traceable author statement

Genes annotated directly (7):
- Amph (Amphiphysin): involved in, IGI with scramb1 PMID:38878170
- kirre (kin of irre): involved in, IMP PMID:18971929; IMP PMID:19515699
- Klf15 (Kruppel-like factor 15): involved in, IMP PMID:26301956
- pyd (polychaetoid): involved in, IMP PMID:19515699; IMP PMID:31171632; IGI with scramb1 PMID:38878170
- scramb1 (scramblase 1): involved in, IMP PMID:38878170
- sns (sticks and stones): involved in, IMP PMID:18971929; IMP PMID:19515699
- Src64B (Src oncogene at 64B): involved in, TAS PMID:38878170
